Compound: vinblastine
Species: Homo sapiens
Database: Probes & Drugs

Targets (16):
- ABCB1A: biochemical pActivity 4.91
- TUBA1A (tubulin alpha 1a): biochemical pActivity 6.82
- TUBA1B (tubulin alpha 1b): biochemical pActivity 6.82
- TUBA1C (tubulin alpha 1c): biochemical pActivity 6.82
- TUBA3C (tubulin alpha 3c): biochemical pActivity 6.82
- TUBA3E (tubulin alpha 3e): biochemical pActivity 6.82
- TUBA4A (tubulin alpha 4a): biochemical pActivity 6.82
- TUBB (tubulin beta class I): biochemical pActivity 6.82
- TUBB1 (tubulin beta 1 class VI): biochemical pActivity 6.82
- TUBB2A (tubulin beta 2A class IIa): biochemical pActivity 6.82
- TUBB2B (tubulin beta 2B class IIb): biochemical pActivity 6.82
- TUBB3 (tubulin beta 3 class III): biochemical pActivity 6.82
- TUBB4A (tubulin beta 4A class IVa): biochemical pActivity 6.82
- TUBB4B (tubulin beta 4B class IVb): biochemical pActivity 6.82
- TUBB6 (tubulin beta 6 class V): biochemical pActivity 6.82
- TUBB8 (tubulin beta 8 class VIII): biochemical pActivity 6.82
